Organism: Homo sapiens
Source: miEAA, miRTarBase mature

microRNAs (13):
hsa-miR-6833-5p, hsa-miR-4752, hsa-miR-124-3p, hsa-miR-6715b-3p, hsa-miR-5010-3p, hsa-miR-27a-3p, hsa-miR-2113, hsa-miR-3138, hsa-miR-371a-5p, hsa-miR-423-3p, hsa-miR-888-5p, hsa-miR-4800-5p, hsa-miR-6715a-3p

microRNA set: RPP25L
